# vesicle

Organism: Homo sapiens
Source: Gene Ontology annotations
Aspect: cellular component
Further genes annotated only to more specific terms: 4035
Evidence codes: EXP inferred from experiment; HDA high-throughput direct assay; IBA biological aspect of ancestor; IDA direct assay; IEA electronic annotation; IMP mutant phenotype; ISS sequence or structural similarity

Any small, fluid-filled, spherical organelle enclosed by membrane.

Genes annotated directly (128):
- WDFY2 (WD repeat and FYVE domain containing 2): located in, IDA PMID:16792529; IDA PMID:17313651
- RAB3B (RAB3B, member RAS oncogene family): located in, IDA PMID:19717423; IEA
- RAB3IP (RAB3A interacting protein): located in, EXP PMID:31467083; IEA
- CALM3 (calmodulin 3): located in, HDA (part of epithelial cell of tracheobronchial tree) PMID:19190083; IEA
- PACRG (parkin coregulated): is active in, IBA | located in, IDA PMID:14532270; IEA
- KCNN4 (potassium calcium-activated channel subfamily N member 4): located in, IDA PMID:25468996
- PKD1 (polycystin 1, transient receptor potential channel interacting): located in, EXP PMID:37681898; IEA
- PRKCZ (protein kinase C zeta): located in, IDA PMID:17313651; IEA
- ECE1 (endothelin converting enzyme 1): located in, ISS PMID:9449382
- CFL1 (cofilin 1): located in, HDA (part of epithelial cell of tracheobronchial tree) PMID:19190083
- CACFD1 (calcium channel flower domain containing 1): is active in, IEA | located in, ISS; IEA
- PKM (pyruvate kinase M1/2): located in, HDA (part of epithelial cell of tracheobronchial tree) PMID:19190083
- GNB2 (G protein subunit beta 2): located in, HDA (part of epithelial cell of tracheobronchial tree) PMID:19190083
- WDR54 (WD repeat domain 54): located in, IDA PMID:30458214; IEA
- MUC16 (mucin 16, cell surface associated): located in, HDA (part of epithelial cell of tracheobronchial tree) PMID:19190083
- HSPA1B (heat shock protein family A (Hsp70) member 1B): located in, HDA PMID:19190083
- GPRC5A (G protein-coupled receptor class C group 5 member A): located in, IDA PMID:25468996
- TSPAN4 (tetraspanin 4): located in, IDA PMID:9360996
- KIF9 (kinesin family member 9): located in, IDA (part of macrophage) PMID:21119006
- GAPDH (glyceraldehyde-3-phosphate dehydrogenase): located in, HDA (part of epithelial cell of tracheobronchial tree) PMID:19190083
- SNAP25 (synaptosome associated protein 25): colocalizes with, IDA PMID:15459722
- MSN (moesin): located in, HDA (part of epithelial cell of tracheobronchial tree) PMID:19190083
- LGR6 (leucine rich repeat containing G protein-coupled receptor 6): located in, IDA PMID:22615920
- LZTS2 (leucine zipper tumor suppressor 2): located in, IDA PMID:25468996
- SLC6A14 (solute carrier family 6 member 14): located in, HDA (part of epithelial cell of tracheobronchial tree) PMID:19190083
- PKD2 (polycystin 2, transient receptor potential cation channel): located in, EXP PMID:37681898; IEA
- MYL6 (myosin light chain 6): located in, HDA (part of epithelial cell of tracheobronchial tree) PMID:19190083
- CAPS (calcyphosine): located in, HDA (part of epithelial cell of tracheobronchial tree) PMID:19190083
- MVB12B (multivesicular body subunit 12B): located in, IDA PMID:20654576
- CLEC16A (C-type lectin domain containing 16A): located in, IDA PMID:28223137
- RAB34 (RAB34, member RAS oncogene family): located in, IDA PMID:17881736
- SLC26A6 (solute carrier family 26 member 6): located in, ISS
- CALM2 (calmodulin 2): located in, HDA (part of epithelial cell of tracheobronchial tree) PMID:19190083; ISS; IEA
- COMT (catechol-O-methyltransferase): is active in, IEA
- ANXA1 (annexin A1): located in, HDA (part of epithelial cell of tracheobronchial tree) PMID:19190083
- RIPK2 (receptor interacting serine/threonine kinase 2): located in, IDA PMID:21887730
- TF (transferrin): located in, IDA PMID:18353773
- DCTN2 (dynactin subunit 2): located in, IDA PMID:20682791
- NRXN1 (neurexin 1): located in, ISS (part of hippocampal pyramidal neuron; part of neuronal cell body)
- RIN3 (Ras and Rab interactor 3): located in, IDA PMID:32552912
- KIF5B (kinesin family member 5B): located in, IDA PMID:20682791
- CSH1 (chorionic somatomammotropin hormone 1): located in, IDA PMID:6930851; IEA
- ATP13A2 (ATPase cation transporting 13A2): located in, IDA (part of neuron) PMID:24603074
- EPCIP (exosomal polycystin 1 interacting protein): located in, EXP PMID:37681898; IEA
- EZR (ezrin): located in, HDA (part of epithelial cell of tracheobronchial tree) PMID:19190083
- YWHAZ (tyrosine 3-monooxygenase/tryptophan 5-monooxygenase activation protein zeta): located in, HDA (part of epithelial cell of tracheobronchial tree) PMID:19190083
- ALDH3B1 (aldehyde dehydrogenase 3 family member B1): located in, HDA (part of epithelial cell of tracheobronchial tree) PMID:19190083
- SLC34A2 (solute carrier family 34 member 2): is active in, IBA | located in, HDA (part of epithelial cell of tracheobronchial tree) PMID:19190083
- CAMP (cathelicidin antimicrobial peptide): located in, EXP PMID:7529412; EXP PMID:9736536; IEA
- HSPA1A (heat shock protein family A (Hsp70) member 1A): located in, HDA (part of epithelial cell of tracheobronchial tree) PMID:19190083
- CLIC1 (CLIC family member 1): located in, HDA (part of epithelial cell of tracheobronchial tree) PMID:19190083
- SNX1 (sorting nexin 1): located in, IDA PMID:25468996
- TKT (transketolase): located in, HDA (part of epithelial cell of tracheobronchial tree) PMID:19190083
- VAPA (VAMP associated protein A): located in, IDA PMID:10523508
- BMP5 (bone morphogenetic protein 5): located in, ISS
- RAB3C (RAB3C, member RAS oncogene family): located in, IDA PMID:19717423; IEA
- PROM1 (prominin 1): located in, HDA (part of epithelial cell of tracheobronchial tree) PMID:19190083
- VAMP2 (vesicle associated membrane protein 2): located in, IDA PMID:17313651
- ACTB (actin beta): located in, HDA (part of epithelial cell of tracheobronchial tree) PMID:19190083
- CD81 (CD81 molecule): located in, IDA PMID:9360996
- ARHGEF2 (Rho/Rac guanine nucleotide exchange factor 2): located in, IDA PMID:21887730
- FLOT2 (flotillin 2): located in, IDA PMID:21119006
- STX8 (syntaxin 8): located in, IDA PMID:18570918
- CD59 (CD59 molecule (CD59 blood group)): located in, HDA (part of epithelial cell of tracheobronchial tree) PMID:19190083
- HAS2 (hyaluronan synthase 2): located in, EXP PMID:30394292; IEA
- MYO5A (myosin VA): colocalizes with, IDA (part of neuron projection) PMID:24006491
- PIK3C2A (phosphatidylinositol-4-phosphate 3-kinase catalytic subunit type 2 alpha): located in, IDA PMID:21081650
- CD2AP (CD2 associated protein): is active in, IBA | located in, IEA
- SYBU (syntabulin): colocalizes with, IDA PMID:15459722 | located in, IEA
- GDI2 (GDP dissociation inhibitor 2): located in, HDA (part of epithelial cell of tracheobronchial tree) PMID:19190083
- STX5 (syntaxin 5): located in, IDA PMID:16081076
- STX10 (syntaxin 10): located in, IDA PMID:15878329; IEA
- MUC1 (mucin 1, cell surface associated): located in, HDA (part of epithelial cell of tracheobronchial tree) PMID:19190083
- GAK (cyclin G associated kinase): is active in, IBA | located in, IDA (part of cerebral cortex neuron) PMID:24510904
- KCNE3 (potassium voltage-gated channel subfamily E regulatory subunit 3): located in, IDA PMID:10646604
- MIF (macrophage migration inhibitory factor): located in, HDA (part of epithelial cell of tracheobronchial tree) PMID:19190083
- MVB12A (multivesicular body subunit 12A): located in, IDA PMID:20654576
- AHNAK (AHNAK nucleoprotein): located in, IDA (part of myoblast) PMID:21940993
- DPP7 (dipeptidyl peptidase 7): is active in, IBA | part of, IDA PMID:11067927
- CETP (cholesteryl ester transfer protein): located in, IDA PMID:2833496
- UBC (ubiquitin C): located in, HDA PMID:19190083
- CRACR2A (calcium release activated channel regulator 2A): located in, EXP PMID:27016526; IDA PMID:27016526; IEA
- TRAPPC14 (trafficking protein particle complex subunit 14): located in, EXP PMID:30715179; EXP PMID:31467083; IEA
- VTI1B (vesicle transport through interaction with t-SNAREs 1B): located in, IDA PMID:18570918
- GSTP1 (glutathione S-transferase pi 1): located in, HDA (part of epithelial cell of tracheobronchial tree) PMID:19190083
- GIGYF2 (GRB10 interacting GYF protein 2): is active in, IBA | located in, IEA
- PLA2G4F (phospholipase A2 group IVF): is active in, IBA | located in, IEA
- PPIA (peptidylprolyl isomerase A): located in, HDA (part of epithelial cell of tracheobronchial tree) PMID:19190083
- RHOA (ras homolog family member A): located in, IDA PMID:19887681
- NOD2 (nucleotide binding oligomerization domain containing 2): located in, IDA PMID:15998797; IDA PMID:21887730
- SERPINB3 (serpin family B member 3): located in, HDA (part of epithelial cell of tracheobronchial tree) PMID:19190083
- STX12 (syntaxin 12): located in, IMP PMID:24095276
- SLC30A7 (solute carrier family 30 member 7): located in, IDA PMID:17349999
- TSPAN1 (tetraspanin 1): located in, HDA (part of epithelial cell of tracheobronchial tree) PMID:19190083; IDA (part of epithelial cell; part of intestine) PMID:21836059
- CEND1 (cell cycle exit and neuronal differentiation 1): colocalizes with, IDA PMID:11311134
- CALM1 (calmodulin 1): located in, HDA (part of epithelial cell of tracheobronchial tree) PMID:19190083; IEA
- ANXA2 (annexin A2): located in, HDA (part of epithelial cell of tracheobronchial tree) PMID:19190083
- ABCC2 (ATP binding cassette subfamily C member 2): is active in, IEA
- UBA52 (ubiquitin A-52 residue ribosomal protein fusion product 1): located in, HDA PMID:19190083
- IBSP (integrin binding sialoprotein): located in, ISS
- DYNC1I1 (dynein cytoplasmic 1 intermediate chain 1): located in, IDA PMID:20682791
- RAB4A (RAB4A, member RAS oncogene family): located in, IDA (part of adipocyte) PMID:19590752
- RPS27A (ribosomal protein S27a): located in, HDA PMID:19190083
- VPS26A (VPS26 retromer complex component A): located in, IDA PMID:20682791
- DYNC1I2 (dynein cytoplasmic 1 intermediate chain 2): located in, IDA PMID:20682791
- MUC4 (mucin 4, cell surface associated): located in, HDA (part of epithelial cell of tracheobronchial tree) PMID:19190083
- ALS2 (alsin Rho guanine nucleotide exchange factor ALS2): located in, IDA PMID:12837691
- APPL2 (adaptor protein, phosphotyrosine interacting with PH domain and leucine zipper 2): located in, IDA PMID:21645192
- TAGLN2 (transgelin 2): located in, HDA (part of epithelial cell of tracheobronchial tree) PMID:19190083
- CHMP4B (charged multivesicular body protein 4B): located in, IDA PMID:25468996
- BASP1 (brain abundant membrane attached signal protein 1): located in, HDA (part of epithelial cell of tracheobronchial tree) PMID:19190083
- CORO1C (coronin 1C): colocalizes with, IDA PMID:25074804
- GPRC5C (G protein-coupled receptor class C group 5 member C): located in, HDA (part of epithelial cell of tracheobronchial tree) PMID:19190083
- CIB1 (calcium and integrin binding 1): located in, HDA (part of epithelial cell of tracheobronchial tree) PMID:19190083
- BIN1 (bridging integrator 1): located in, ISS PMID:32552912
- UBB (ubiquitin B): located in, HDA PMID:19190083
- EPS8L2 (EPS8 signaling adaptor L2): located in, HDA (part of epithelial cell of tracheobronchial tree) PMID:19190083
- STOM (stomatin): located in, HDA (part of epithelial cell of tracheobronchial tree) PMID:19190083
- STX7 (syntaxin 7): located in, IDA PMID:18570918; IDA PMID:20170677
- RAB11A (RAB11A, member RAS oncogene family): located in, IDA PMID:18570918
- RAB39B (RAB39B, member RAS oncogene family): located in, IDA (part of neuron) PMID:24006491
- VAMP8 (vesicle associated membrane protein 8): located in, IDA PMID:18570918
- NHERF1 (NHERF family PDZ scaffold protein 1): located in, HDA (part of epithelial cell of tracheobronchial tree) PMID:19190083
- EPS8 (EGFR pathway substrate 8, signaling adaptor): located in, HDA (part of epithelial cell of tracheobronchial tree) PMID:19190083
- TUBA1C (tubulin alpha 1c): located in, HDA (part of epithelial cell of tracheobronchial tree) PMID:19190083
- AKT1 (AKT serine/threonine kinase 1): located in, IDA PMID:16792529
- LAMP3 (lysosome associated membrane protein 3): located in, IDA PMID:25681212
- CSH2 (chorionic somatomammotropin hormone 2): located in, IDA PMID:6930851; IEA

Genes annotated directly: located in, ISS; IEA (6):
- CYB561D2 (cytochrome b561 family member D2)
- PICALM (phosphatidylinositol binding clathrin assembly protein)
- PRRT2 (proline rich transmembrane protein 2)
- SLC24A4 (solute carrier family 24 member 4)
- SYT11 (synaptotagmin 11)
- TRAPPC4 (trafficking protein particle complex subunit 4)

Genes annotated directly: located in, IEA (45):
- ANO5 (anoctamin 5)
- ANXA7 (annexin A7)
- BGLAP (bone gamma-carboxyglutamate protein)
- BMP1 (bone morphogenetic protein 1)
- BMP6 (bone morphogenetic protein 6)
- BMP7 (bone morphogenetic protein 7)
- CASK (calcium/calmodulin dependent serine protein kinase)
- CAV3 (caveolin 3)
- CD63 (CD63 molecule)
- CSHL1 (chorionic somatomammotropin hormone like 1)
- F7 (coagulation factor VII)
- GH1 (growth hormone 1)
- GH2 (growth hormone 2)
- GRN (granulin precursor)
- H1-1 (H1.1 linker histone, cluster member)
- IL1B (interleukin 1 beta)
- IL1RN (interleukin 1 receptor antagonist)
- KCNC2 (potassium voltage-gated channel subfamily C member 2)
- LAMP1 (lysosome associated membrane protein 1)
- LIM2 (lens intrinsic membrane protein 2)
- LRPAP1 (LDL receptor related protein associated protein 1)
- MTTP (microsomal triglyceride transfer protein)
- NPC1 (NPC intracellular cholesterol transporter 1)
- NPFF (neuropeptide FF-amide peptide precursor)
- OPRD1 (opioid receptor delta 1)
- PAFAH1B1 (platelet activating factor acetylhydrolase 1b regulatory subunit 1)
- PLN (phospholamban)
- RAB29 (RAB29, member RAS oncogene family)
- RAB32 (RAB32, member RAS oncogene family)
- RAB38 (RAB38, member RAS oncogene family)
- RAB3A (RAB3A, member RAS oncogene family)
- RABGEF1 (RAB guanine nucleotide exchange factor 1)
- SLC1A1 (solute carrier family 1 member 1)
- SLC1A2 (solute carrier family 1 member 2)
- SLC2A1 (solute carrier family 2 member 1)
- SLC2A4 (solute carrier family 2 member 4)
- SOD3 (superoxide dismutase 3)
- SPP1 (secreted phosphoprotein 1)
- SPRN (shadow of prion protein)
- SRI (sorcin)
- STX6 (syntaxin 6)
- SYT4 (synaptotagmin 4)
- SYT8 (synaptotagmin 8)
- UEVLD (UEV and lactate/malate dehyrogenase domains)
- YWHAG (tyrosine 3-monooxygenase/tryptophan 5-monooxygenase activation protein gamma)

Genes annotated directly: is active in, IBA (14):
- YKT6 (YKT6 vesicular SNARE protein)
- CST1 (cystatin SN)
- SLC34A1 (solute carrier family 34 member 1)
- GLT6D1 (glycosyltransferase 6 domain containing 1)
- CST3 (cystatin C)
- GBGT1 (globoside alpha-1,3-N-acetylgalactosaminyltransferase 1 (FORS blood group))
- SLC34A3 (solute carrier family 34 member 3)
- ACRV1 (acrosomal vesicle protein 1)
- CST5 (cystatin D)
- CST4 (cystatin S)
- ABO (ABO, alpha 1-3-N-acetylgalactosaminyltransferase and alpha 1-3-galactosyltransferase)
- A3GALT2 (alpha 1,3-galactosyltransferase 2)
- CST2 (cystatin SA)
- DNAJC6 (DnaJ heat shock protein family (Hsp40) member C6)

Identifier: GO:0031982
Parent terms: is a membrane-bounded organelle
Child terms with annotated genes: vesicle membrane (1338); vesicle lumen (331); intracellular vesicle (2631); extracellular vesicle (2280)
